Organism: Homo sapiens
Source: Enrichr library Rummagene kinases
Set type: gene sets mined from supplementary tables of open-access papers
Resource: https://rummagene.com/

Genes (139):
- ABCG1 (ATP binding cassette subfamily G member 1)
- ABLIM3 (actin binding LIM protein family member 3)
- ADGRE2 (adhesion G protein-coupled receptor E2)
- ADGRE5 (adhesion G protein-coupled receptor E5)
- ARL4C (ARF like GTPase 4C)
- BASP1 (brain abundant membrane attached signal protein 1)
- BATF (basic leucine zipper ATF-like transcription factor)
- BCL3 (BCL3 transcription coactivator)
- C5AR1 (complement C5a receptor 1)
- CALN1 (calneuron 1)
- CCL2 (C-C motif chemokine ligand 2)
- CCL4 (C-C motif chemokine ligand 4)
- CCL4L1 (C-C motif chemokine ligand 4 like 1)
- CCL4L2 (C-C motif chemokine ligand 4 like 2)
- CD200R1 (CD200 receptor 1)
- CD200R1L (CD200 receptor 1 like)
- CHST15 (carbohydrate sulfotransferase 15)
- CLDN1 (claudin 1)
- CMIP (c-Maf inducing protein)
- COL19A1 (collagen type XIX alpha 1 chain)
- COL1A1 (collagen type I alpha 1 chain)
- COL3A1 (collagen type III alpha 1 chain)
- COL4A2 (collagen type IV alpha 2 chain)
- COL8A1 (collagen type VIII alpha 1 chain)
- CR1 (complement C3b/C4b receptor 1 (Knops blood group))
- CR1L (complement C3b/C4b receptor 1 like)
- CREM (cAMP responsive element modulator)
- CTSB (cathepsin B)
- CTSL (cathepsin L)
- CTSV (cathepsin V)
- CXCL1 (C-X-C motif chemokine ligand 1)
- CXCL2 (C-X-C motif chemokine ligand 2)
- CXCL3 (C-X-C motif chemokine ligand 3)
- DAB2 (DAB adaptor protein 2)
- DMXL2 (Dmx like 2)
- DPCD (deleted in primary ciliary dyskinesia homolog (mouse))
- EEPD1 (endonuclease/exonuclease/phosphatase family domain containing 1)
- ENPP2 (ectonucleotide pyrophosphatase/phosphodiesterase 2)
- EPAS1 (endothelial PAS domain protein 1)
- EPB41L3 (erythrocyte membrane protein band 4.1 like 3)
- EPDR1 (ependymin related 1)
- FAM20A (FAM20A golgi associated secretory pathway pseudokinase)
- FCGR3A (Fc gamma receptor IIIa)
- FCGR3B (Fc gamma receptor IIIb)
- FGF13 (fibroblast growth factor 13)
- FHOD3 (formin homology 2 domain containing 3)
- FN1 (fibronectin 1)
- FPR1 (formyl peptide receptor 1)
- FPR2 (formyl peptide receptor 2)
- FPR3 (formyl peptide receptor 3)
- GGA1 (golgi associated, gamma adaptin ear containing, ARF binding protein 1)
- GNA14 (G protein subunit alpha 14)
- GPC6 (glypican 6)
- GRAMD4 (GRAM domain containing 4)
- GTF2IRD1 (GTF2I repeat domain containing 1)
- HIF1A (hypoxia inducible factor 1 subunit alpha)
- HIVEP1 (HIVEP zinc finger 1)
- HIVEP3 (HIVEP zinc finger 3)
- HMOX1 (heme oxygenase 1)
- HNMT (histamine N-methyltransferase)
- HS3ST2 (heparan sulfate-glucosamine 3-sulfotransferase 2)
- HSD17B14 (hydroxysteroid 17-beta dehydrogenase 14)
- IL4R (interleukin 4 receptor)
- ITGAX (integrin subunit alpha X)
- JAK3 (Janus kinase 3)
- KEAP1 (kelch like ECH associated protein 1)
- KIFC3 (kinesin family member C3)
- KIRREL3 (kirre like nephrin family adhesion molecule 3)
- KITLG (KIT ligand)
- LGMN (legumain)
- LILRA1 (leukocyte immunoglobulin like receptor A1)
- LILRA2 (leukocyte immunoglobulin like receptor A2)
- LILRA3 (leukocyte immunoglobulin like receptor A3)
- LILRA4 (leukocyte immunoglobulin like receptor A4)
- LILRA6 (leukocyte immunoglobulin like receptor A6)
- LILRB1 (leukocyte immunoglobulin like receptor B1)
- LILRB2 (leukocyte immunoglobulin like receptor B2)
- LILRB5 (leukocyte immunoglobulin like receptor B5)
- LITAF (lipopolysaccharide induced TNF factor)
- LMNA (lamin A/C)
- LPAR5 (lysophosphatidic acid receptor 5)
- LRGUK (leucine rich repeats and guanylate kinase domain containing)
- LRP1 (LDL receptor related protein 1)
- LSR (lipolysis stimulated lipoprotein receptor)
- MARCO (macrophage receptor with collagenous structure)
- MB21D2 (Mab-21 domain containing 2)
- MCC (MCC regulator of Wnt signaling pathway)
- MILR1 (mast cell immunoglobulin like receptor 1)
- NABP1 (nucleic acid binding protein 1)
- NAMPT (nicotinamide phosphoribosyltransferase)
- NEURL2 (neuralized E3 ubiquitin protein ligase 2)
- NIBAN2 (niban apoptosis regulator 2)
- NPL (N-acetylneuraminate pyruvate lyase)
- NR4A3 (nuclear receptor subfamily 4 group A member 3)
- OLFML3 (olfactomedin like 3)
- PDE1A (phosphodiesterase 1A)
- PDE1C (phosphodiesterase 1C)
- PDE9A (phosphodiesterase 9A)
- PLAU (plasminogen activator, urokinase)
- PLEKHG2 (pleckstrin homology and RhoGEF domain containing G2)
- PLSCR1 (phospholipid scramblase 1)
- PLSCR4 (phospholipid scramblase 4)
- POSTN (periostin)
- PPARD (peroxisome proliferator activated receptor delta)
- PRICKLE1 (prickle planar cell polarity protein 1)
- PSAP (prosaposin)
- PTGS1 (prostaglandin-endoperoxide synthase 1)
- RAB20 (RAB20, member RAS oncogene family)
- RASSF5 (Ras association domain family member 5)
- RCBTB1 (RCC1 and BTB domain containing protein 1)
- RELT (RELT TNF receptor)
- RUNX1 (RUNX family transcription factor 1)
- SCARF1 (scavenger receptor class F member 1)
- SDS (serine dehydratase)
- SEMA4A (semaphorin 4A)
- SIPA1L1 (signal induced proliferation associated 1 like 1)
- SLC16A10 (solute carrier family 16 member 10)
- SLC2A14 (solute carrier family 2 member 14)
- SLC2A3 (solute carrier family 2 member 3)
- SLC35F3 (solute carrier family 35 member F3)
- SLC38A6 (solute carrier family 38 member 6)
- SLC9A9 (solute carrier family 9 member A9)
- SMAD7 (SMAD family member 7)
- SRGAP3 (SLIT-ROBO Rho GTPase activating protein 3)
- STK32B (serine/threonine kinase 32B)
- SUSD1 (sushi domain containing 1)
- TFRC (transferrin receptor)
- TGFBI (transforming growth factor beta induced)
- THBS1 (thrombospondin 1)
- TMC6 (transmembrane channel like 6)
- TNC (tenascin C)
- TPM4 (tropomyosin 4)
- TRAF3 (TNF receptor associated factor 3)
- TRPV4 (transient receptor potential cation channel subfamily V member 4)
- TTYH3 (tweety family member 3)
- TYMP (thymidine phosphorylase)
- VCAN (versican)
- ZKSCAN3 (zinc finger with KRAB and SCAN domains 3)
- ZKSCAN4 (zinc finger with KRAB and SCAN domains 4)

Set: PMC9528698-NIHMS1835045-supplement-Supp Table 45 3.Xlsx-Control TTN-Gene TTN
Study: PMC9528698
